Organism: Danio rerio
Source: FishEnrichr library GO Biological Process GeneRIF Predicted zscore
Set type: genes predicted for the term from their co-expression with genes already linked to it

Genes (80):
- abcc4 (ATP binding cassette subfamily C member 4 (PEL blood group))
- agt (angiotensinogen)
- ak2 (adenylate kinase 2)
- aldh1l1 (aldehyde dehydrogenase 1 family, member L1)
- aldh7a1 (aldehyde dehydrogenase 7 family, member A1)
- angptl3 (angiopoietin like 3)
- apoa4b.1 (apolipoprotein A4 b, tandem duplicate 1)
- apoba (apolipoprotein Ba)
- aqp1a.1 (aquaporin 1 (Colton blood group) a, tandem duplicate 1)
- ar (androgen receptor)
- blvrb (biliverdin reductase B)
- cat (catalase)
- cd164 (CD164 molecule, sialomucin)
- cdo1 (cysteine dioxygenase, type I)
- cisha (cytokine inducible SH2 containing protein a)
- cldn15lb (claudin 15-like b)
- cnpy1 (canopy FGF signaling regulator 1)
- csf3a (colony stimulating factor 3 (granulocyte) a)
- cyp1a (cytochrome P450, family 1, subfamily A)
- cyp3a65 (cytochrome P450, family 3, subfamily A, polypeptide 65)
- dio1 (iodothyronine deiodinase 1)
- dio2 (iodothyronine deiodinase 2)
- eepd1 (endonuclease/exonuclease/phosphatase family domain containing 1)
- elovl2 (ELOVL fatty acid elongase 2)
- esr2a (estrogen receptor 2a)
- esr2b (estrogen receptor 2b)
- f10 (coagulation factor X)
- fam53b (family with sequence similarity 53 member B)
- fgf19 (fibroblast growth factor 19)
- foxa2 (forkhead box A2)
- gamt (guanidinoacetate N-methyltransferase)
- gapdh (glyceraldehyde-3-phosphate dehydrogenase)
- gcgra (glucagon receptor a)
- gfi1b (growth factor independent 1B transcriptional repressor)
- ghrb (growth hormone receptor b)
- gpx4a (glutathione peroxidase 4a)
- hamp (hepcidin antimicrobial peptide)
- hbaa1 (hemoglobin, alpha adult 1)
- hsd17b4 (hydroxysteroid 17-beta dehydrogenase 4)
- igf1 (insulin like growth factor 1)
- igfbp1a (insulin like growth factor binding protein 1a)
- igfbp2a (insulin like growth factor binding protein 2a)
- ihha (Indian hedgehog signaling molecule a)
- ildr1b (immunoglobulin like domain containing receptor 1b)
- jak2a (Janus kinase 2a)
- kcng4b (potassium voltage-gated channel modifier subfamily G member 4b)
- leg1.1 (liver-enriched gene 1, tandem duplicate 1)
- leg1.2 (liver-enriched gene 1, tandem duplicate 2)
- mafba (MAF bZIP transcription factor Ba)
- manf (mesencephalic astrocyte-derived neurotrophic factor)
- met (MET proto-oncogene, receptor tyrosine kinase)
- mthfd1b (methylenetetrahydrofolate dehydrogenase (NADP+ dependent) 1b)
- nme2b.1 (NME/NM23 nucleoside diphosphate kinase 2b, tandem duplicate 1)
- nr5a2 (nuclear receptor subfamily 5, group A, member 2)
- optn (optineurin)
- osbpl2b (oxysterol binding protein-like 2b)
- p2rx4a (purinergic receptor P2X, ligand-gated ion channel, 4a)
- park7 (parkinson protein 7)
- pgrmc1 (progesterone receptor membrane component 1)
- pitpnaa (phosphatidylinositol transfer protein, alpha a)
- pllp (plasmolipin)
- rangrf (RAN guanine nucleotide release factor)
- rap1b (RAP1B, member of RAS oncogene family)
- rbp4 (retinol binding protein 4, plasma)
- rpl22l1 (ribosomal protein L22-like 1)
- sdc2 (syndecan 2)
- shbg (sex hormone-binding globulin)
- slc11a2 (solute carrier family 11 member 2)
- slc16a7 (solute carrier family 16 member 7)
- slc26a2 (solute carrier family 26 member 2)
- slc31a1 (solute carrier family 31 member 1)
- slc7a7 (solute carrier family 7 member 7)
- slco1d1 (solute carrier organic anion transporter family, member 1D1)
- sod1 (superoxide dismutase 1, soluble)
- tal1 (T-cell acute lymphocytic leukemia 1)
- tfa (transferrin-a)
- tfr2 (transferrin receptor 2)
- tm4sf4 (transmembrane 4 L six family member 4)
- tm4sf5 (transmembrane 4 L six family member 5)
- tspan36 (tetraspanin 36)

Gene list: heme biosynthetic process (GO:0006783)
